AIP1-IRE1 complex (GO:1990597)
Mus musculus, miEAA, GO Annotations indirect mature

microRNAs (1):
mmu-miR-149-5p
